Organism: Homo sapiens
Source: Enrichr library SILAC Phosphoproteomics
Set type: proteins whose phosphorylation changes after a perturbation
Resource: http://amp.pharm.mssm.edu/lib/keacommandline.jsp

Genes (610):
ABLIM1, ACD, ACIN1, ADAR, ADD1, ADD3, ADRM1, ADSL, AEBP2, AFAP1, AFDN, AFF4, AGFG1, AHNAK, AKAP12, AKAP13, AKAP8, ANLN, ARFGAP1, ARHGAP23, ARID1A, ARID2, ARVCF, ATAD2, ATF2,
ATXN2, ATXN2L, ATXN7L3, BACC1, BAG4, BAG6, BAHD1, BAZ2A, BBX, BCL9, BCLAF1, BICRA, BMS1, BRD1, BRD3, BUD13, C11orf58, C1orf226, C2CD5, CAAP1, CAD, CALD1, CBFA2T2, CCDC137, CCDC6,
CCDC8, CCDC86, CCNK, CCNL1, CCNL2, CCNT2, CCNYL1, CD2BP2, CDC16, CDC23, CDC6, CDCA5, CDCA8, CDK11A, CDK12, CDK13, CECR2, CENPC, CENPT, CFL1, CGN, CHAF1A, CHAF1B, CHAMP1, CHD4,
CHD7, CHD8, CLASP1, CLASRP, CLDN6, CLNS1A, CLSPN, CNOT12, COIL, COPB2, COPS3, CPSF4, CPSF7, CSTF2T, CTA-221G9.4, CTDSPL2, CTNND1, CTTN, CTTNBP2NL, CUL4B, CWC25, CXADR, DARS1, DAXX, DBF4,
DBN1, DDX10, DDX20, DDX21, DDX3X, DDX47, DDX51, DHX29, DIDO1, DKC1, DMAP1, DNAJC5, DNMT3B, DNTTIP2, DOCK7, DPF2, DPPA4, DPYSL2, DPYSL3, DSG2, DSP, DSTN, DYNC1I2, DYNC1LI1, DYRK2,
EDC3, EEF1D, EIF2S2, EIF3C, EIF3G, EIF4A3, EIF4EBP1, EIF4EBP2, EIF4ENIF1, EIF4G1, EIF4G2, EIF5B, ELAVL1, EMSY, EP300, EP400, EPB41L2, EPC2, EPN2, EPRS1, EPS15L1, ESF1, ESRP1, ESS2, EZH2,
FAM76B, FASN, FBXO28, FIP1L1, FLNA, FNBP1L, FNBP4, FOXK1, FOXK2, FSAF1, FTSJ3, FUBP1, FXR1, FYRD1, FYTTD1, G3BP1, G3BP2, GAL, GATAD2A, GATAD2B, GFPT1, GIGYF2, GOLGA4, GORASP2, GPATCH8,
GPS1, GTF2F1, GTF2I, GTF3C4, H1-10, H1-5, HACD3, HCFC1, HDAC1, HDAC2, HDGF, HDLBP, HEATR6, HIRA, HJURP, HNRNPA1, HNRNPA2B1, HNRNPAB, HNRNPC, HNRNPD, HNRNPH1, HNRNPH3, HNRNPK, HNRNPUL1, HNRPA3,
HSPB1, HTATSF1, HUWE1, IGF2BP1, IGF2BP2, IK, ILF3, INCENP, INO80B, IRF2BP1, IRF2BP2, IRF2BPL, ITSN1, IWS1, JADE1, JADE3, JARID2, JMJD1C, JPT1, JPT2, JUN, KANK1, KANSL1, KAT7, KDM1A,
KDM2B, KHDRBS1, KIAA1802, KIF22, KMT2D, KPNA2, KPNA3, KRI1, KRT18, KRT8, KYAT3, L1TD1, LAD1, LARP1, LARP4, LAS1L, LASP1, LIG1, LIG3, LIMA1, LIN28A, LIN52, LMNB1, LMNB2, LMO7,
LOC144097, LOC728849, LRCH4, LRRFIP1, LRRFIP2, LRWD1, LSM12, LSM14A, LSM3, LUZP1, MAP1B, MAP1S, MAP7, MAP7D1, MAP7D3, MARCKS, MARCKSL1, MATR3, MCM2, MCM3, MCM4, MCRS1, MDN1, MEN1, MEPCE,
METTL3, MIEF1, MIOS, MKI67, MLF2, MLL4, MPDZ, MRGBP, MTA1, MTBP, MTFR1L, MYBBP1A, MYC, MYEF2, MYO9B, NAP1L1, NAP1L4, NCAPD3, NCAPH, NCAPH2, NCBP3, NCOA5, NCOR1, NCOR2, NELFA,
NELFB, NELFE, NES, NFRKB, NHERF1, NIFK, NIPBL, NKAP, NOC2L, NOL4L, NOL6, NOL8, NOLC1, NONO, NOP14, NOP2, NOP56P1, NRDC, NSD1, NSMCE3, NSRP1, NSUN5, NUCKS1, NUCLEOLIN, NUFIP2,
NUMA1, NUMB, NUP107, NUP133, NUP153, NUP155, NUP160, NUP188, NUP214, NUP35, NUP50, NUP88, NUP98, OIP5, ORC2, OSBPL11, PA2G4, PABPN1, PAGR1, PAICS, PAK1, PAK2, PALB2, PALM2AKAP2, PAPOLA,
PARN, PAXX, PBRM1, PCBP1, PCDH1, PCF11, PCM1, PDLIM1, PDS5A, PDS5B, PEBP1, PELP1, PEX1, PEX19, PHF3, PHRF1, PIDD1, PIK3C2A, PKP2, PKP4, PLEC, PLEKHG3, PML, PNN, POGZ,
POLR1D, POLR1G, POLR2A, POP1, POU2F1, PPAN, PPFIA1, PPHLN1, PPP4R2, PPP4R3A, PPRC1, PRDM14, PRKAR2B, PRP4K, PRPF31, PRRC2A, PRRC2B, PSIP1, PSMA5, PSMD1, PSMD2, PSPC1, PTMA, PUM1, PXN,
PYM1, RAB11FIP1, RAD18, RAD23B, RALY, RANBP10, RANBP2, RANBP3, RAVER1, RB1, RB1CC1, RBBP6, RBBP8, RBM10, RBM14, RBM15, RBM15B, RBM25, RBM26, RBM27, RBM33, RBM39, RBM4, RBM5, RBM6,
RBM7, RBMX, RBMX2, RGPD6, RNF169, RNF20, RNPS1, RPL12, RPL18, RPLP1, RPRD2, RPS17, RPS3, RPTOR, RRAS2, RRN3, RRP1B, RRP36, RSF1, RSL1D1, RSRC2, RTN3, RTN4, SAFB, SAFB2,
SALL2, SALL4, SAMD1, SART1, SCAF1, SCAF4, SCFD1, SCML2, SEC16A, SEC61B, SENP3, SETD2, SETDB1, SF1, SF3B1, SF3B2, SFPQ, SHROOM2, SIN3A, SIPA1L1, SIPA1L2, SIRT1, SIX4, SLTM, SLU7,
SLX4, SMAD2, SMARCA4, SMARCC1, SMARCC2, SMARCD2, SMC4, SMN2, SNIP1, SNRNP70, SNTB2, SNW1, SON, SOX15, SOX2, SOX3, SPECC1, SPTBN1, SQSTM1, SRCAP, SRFBP1, SRRM1, SRRM2, SRSF10, SRSF11,
SRSF2, SRSF6, SRSF7, SRSF9, SSBP3, STK11IP, STMN1, STRN3, STUB1, SUMO1, SUPT5H, SURF6, SUZ12, SVIL, TACC2, TACC3, TASOR, TCEA1, TCF20, TCOF1, TERF1, TERF2, TERF2IP, TFAP4, TFDP1,
TFIP11, TFPT, THRAP3, TJAP1, TJP1, TJP2, TMF1, TMPO, TOE1, TOP2A, TOPORS, TP53BP1, TPD52L2, TPR, TPX2, TRAFD1, TRERF1, TRIM28, TRIM71, TRIP12, TSHZ3, TTC7A, TXLNA, TXLNG, U2AF2,
UBAP2L, UBE2O, UBE4B, UBR4, UBR5, UPF1, USP10, USP36, USP42, USP6NL, USP7, UTF1, UTP20, VCL, VIM, VIRMA, VRTN, WAPL, WDR26, WDR3, WDR33, WDR43, WIZ, WNK1, WTAP,
WWP2, XRCC1, XRN2, YAP1, YBX1, YBX3, YEATS2, YLPM1, YTHDC1, ZC3H13, ZC3H14, ZC3H18, ZC3H4, ZC3HAV1, ZC3HC1, ZCCHC8, ZF113, ZMYM2, ZMYM3, ZMYM4, ZMYND8, ZNF106, ZNF217, ZNF326, ZNF423,
ZNF462, ZNF532, ZNF592, ZNF609, ZNF638, ZNF639, ZNF687, ZRANB2, ZSCAN10, ZYX

Gene set: down 240min BMP4 vs ctrl hESC (Human) [19664995]
Study: PMID:19664995
